Gene group: Intramolecular oxidoreductases (INTO)
Species: Drosophila melanogaster
Database: FlyBase gene groups
Identifier: FBgg0000804
Parent terms: subgroup of Isomerases (ISO)
Child terms with annotated genes: Intramolecular oxidoreductases interconverting aldoses and ketoses (INTOAK) (6); Protein disulfide isomerases (PDI) (12); Prostaglandin synthases (PTGS) (6); Intramolecular oxidoreductases transposing c-c double bonds (INTOC) (11)

Intramolecular oxidoreductases interconverting aldoses and ketoses (INTOAK) (6):
- Rpi (Ribose-5-phosphate isomerase)
- Pgi (Phosphoglucose isomerase)
- CG11334 (uncharacterized protein)
- Gip (GIP-like)
- Tpi (Triose phosphate isomerase)
- Mpi (Mannose phosphate isomerase)

Protein disulfide isomerases (PDI) (12):
- Pdi (Protein disulfide isomerase)
- Qsox1 (Quiescin sulfhydryl oxidase 1)
- CG10029 (uncharacterized protein)
- Qsox4 (Quiescin sulfhydryl oxidase 4)
- ERp60 (Endoplasmic reticulum p60)
- Qsox3 (Quiescin sulfhydryl oxidase 3)
- CaBP1 (calcium-binding protein 1)
- CG18132 (uncharacterized protein)
- prtp (pretaporter)
- Qsox2 (Quiescin sulfhydryl oxidase 2)
- ERp44 (Endoplasmic reticulum protein 44)
- CG9302 (uncharacterized protein)

Prostaglandin synthases (PTGS) (6):
- CG33177 (uncharacterized protein)
- CG33178 (uncharacterized protein)
- GstS1 (Glutathione S transferase S1)
- Mgstl (Microsomal glutathione S-transferase-like)
- p23 (p23)
- Su(P) (Suppressor of ref(2)P sterility)

Intramolecular oxidoreductases transposing c-c double bonds (INTOC) (11):
CG4592 CG4594 CG4598 CG7724 CG9577 Dci GstE14 Idi yellow-f yellow-f2 yellow-h
